Organism: Drosophila melanogaster
Source: FlyBase gene groups

Members (4):
SMC3, SA1, vtd, SMC1

Gene group: Mitotic cohesin complex (COHSN)
Identifier: FBgg0000156
Parent terms: subgroup of Smc complexes (SMC-C)
